SLC29A1
Homo sapiens, miEAA, miRTarBase mature

microRNAs (75):
hsa-miR-6773-3p, hsa-miR-424-5p, hsa-miR-6754-5p, hsa-miR-548an, hsa-miR-1249-5p, hsa-miR-548h-3p, hsa-miR-676-3p, hsa-miR-2682-5p, hsa-miR-186-5p, hsa-miR-1324, hsa-miR-4688, hsa-miR-4692, hsa-miR-15a-5p, hsa-miR-7845-5p, hsa-miR-3612, hsa-miR-6893-5p, hsa-miR-195-5p, hsa-miR-4743-3p, hsa-miR-6797-5p, hsa-miR-4510, hsa-miR-4514, hsa-miR-6883-5p, hsa-miR-449c-5p, hsa-miR-486-3p, hsa-miR-4739,
hsa-miR-1321, hsa-miR-548ac, hsa-miR-1185-2-3p, hsa-miR-6721-5p, hsa-miR-6127, hsa-miR-124-3p, hsa-miR-1910-3p, hsa-miR-6838-5p, hsa-miR-1-3p, hsa-miR-4667-3p, hsa-miR-6785-5p, hsa-miR-1277-5p, hsa-miR-3688-5p, hsa-miR-548d-3p, hsa-miR-4756-5p, hsa-miR-940, hsa-miR-16-5p, hsa-miR-1910-5p, hsa-miR-548bb-3p, hsa-miR-15b-5p, hsa-miR-1827, hsa-miR-6130, hsa-miR-4695-5p, hsa-miR-4728-5p, hsa-miR-1185-1-3p,
hsa-miR-34b-5p, hsa-miR-4441, hsa-miR-6133, hsa-miR-3166, hsa-miR-6888-3p, hsa-miR-548as-3p, hsa-miR-4722-5p, hsa-miR-4524b-3p, hsa-miR-127-3p, hsa-miR-328-5p, hsa-miR-149-3p, hsa-miR-548z, hsa-miR-6808-5p, hsa-miR-4270, hsa-miR-3714, hsa-miR-545-3p, hsa-miR-202-5p, hsa-miR-650, hsa-miR-497-5p, hsa-miR-6511a-5p, hsa-miR-196a-3p, hsa-miR-215-3p, hsa-miR-6129, hsa-miR-6743-5p, hsa-miR-3671
